Organism: Homo sapiens
Source: ChEA3 tissue library, ovary
Content: genes co-expressed with the factor in samples of this tissue

Co-expressed genes (300):
MTND4P20, APOF, RDH16, HJV, HAO1, HRG, ACSM2A, APOA5, MOGAT2, HPR, DBH, ARG1, ITIH1, KHK, SERPINA1, ADH1A, PKLR, LECT2, EPHX2, SLC22A7, SARDH, PROC, GCGR, AGXT2, AMBP,
CLEC4G, SLC28A1, ASGR1, KRT17P8, GBP7, C3P1, C8A, LDHD, RBP4, SLC30A10, ITIH4, F11, C6, HPX, BHMT, UGT1A1, ASPDH, F9, PRODH2, SERPINA4, SLC10A1, ABCG8, RBP5, CYP2C8, TTR,
CPN2, HSD17B6, SLC22A1, ADH1C, SERPINA6, CCND2P1, GLS2, ADH6, PCK1, AGXT, GLYAT, AGMAT, INHBC, UROC1, MASP2, SULT2A1, APCS, KLKB1, C8B, NPC1L1, ABCC6, CYP4A11, GC, HPD, TFR2,
PAH, VTN, CYP7A1, HSD17B13, FETUB, ARSL, GLYCTK, AGT, PGLYRP2, APOC1P1, FTCD, HGFAC, CYP2A6, UPB1, MAT1A, ALDOB, RORC, TMPRSS6, BHMT2, GPLD1, SRD5A2, ALDH4A1, G6PC1, AKR1C4, TF,
SLC2A2, CIDEB, SLC27A5, CYP2D6, DPYS, SLCO1B1, SAA4, ANGPTL6, ACOX2, ADH1B, C9, HAAO, GNMT, A1CF, ITIH3, FGL1, CHRNA4, OIT3, CYP8B1, SERPINA11, APOA1, CD5L, SLC25A47, FGA, ALDH1L1,
PFKFB1, PON3, SLC6A1, APOA2, SLC38A4, SLC25A18, CDO1, AC114812.5, HYAL1, KNG1, CPB2, C2orf72, MLXIPL, DNASE1L3, SMLR1, NR1I2, AKR1D1, CYP4F2, UGT2B4, HAMP, ACSM5, SORD, AFM, HABP2, AZGP1,
ASGR2, CYP2C9, ZNF385B, ACADS, GPD1, ABCG5, APOH, ADAMTS13, ADH4, LBP, C4BPA, C8G, GPT, TAT, REEP6, F2, LIPC, CYP27A1, CHST13, APOC3, F7, SERPINA7, APOB, SERPINC1, COLEC11,
SLC38A3, F13B, APOC4-APOC2, CPN1, FYTTD1P1, SERPINF2, PROZ, FCN2, ABAT, ASPG, PZP, PON1, PLG, UGT1A4, SLC13A5, DMGDH, AHSG, BAAT, SERPINA10, GCK, TTPA, ACSM2B, SEC14L4, SERPINA3, GLYATL1,
CFHR5, FMO3, PIPOX, APOC1, SERTM2, MASP1, MTARC2, INS-IGF2, GHR, A1BG, F10, ABCB4, HNF4A, BCL2L15, CYP2E1, FGG, TTC38, APOC2, RP11-959F10.6, CYP4A22, SLC17A2, APOA4, IGFALS, CFHR1, MST1L,
NAT2, APOM, ITIH2, CYB5A, NR0B2, GSTA2, CYP3A4, AKR7A3, MBL2, ARL2BPP7, CDHR5, C5, CHDH, GNAT1, TPPP2, ORM2, ORM1, STARD10, KANK1, UGT1A5, FBP1, NR1H4, AC004022.8, ALB, GATM,
RP11-404G16.2, RP1-209B9.2, GDF7, SLC16A13, SLC39A5, LRRC3, FUOM, EHHADH, AMDHD1, UGT2B10, CYP1A2, HAGH, TST, GDF2, RP11-548H18.2, LCAT, PLA2G12B, NLRP9P1, TMEM176A, AL137860.1, CTC-250P20.1, CFHR2, CFHR3, TIPE1, RP11-281B1.2,
FDPSP3, ANGPTL3, RP11-592N21.1, DHODH, OTC, RP11-666O2.4, CTD-2301A4.1, ABCB11, IYD, RP11-162P23.2, TMEM176B, CTD-2651B20.5, PRG4, F12, RP11-47A17.2, FGB, ASL, SCGB2B2, ACAA1, RP11-776A13.2, RP5-966M1.6, MT1G, CREB3L3, CCL16, PPARA

Transcription factor: NR1I3 (nuclear receptor subfamily 1 group I member 3)
